Organism: Mus musculus
Source: Gene Ontology annotations
Aspect: cellular component
Evidence codes: IEA electronic annotation; ISO sequence orthology; ISS sequence or structural similarity

Genes annotated directly (1):
- Abca12 (ATP-binding cassette, sub-family A member 12): located in, ISS; IEA; ISO

GO term: epidermal lamellar body membrane
The lipid bilayer surrounding an epidermal lamellar body, a specialized secretory organelle found in keratinocytes and involved in the formation of an impermeable, lipid-containing membrane that serves as a water barrier and is required for correct skin barrier function.
Identifier: GO:0097234
Parent terms: is a lamellar body membrane; part of epidermal lamellar body
